indirect flight muscle motor neuron DLMN2
Drosophila melanogaster, Alliance of Genome Resources curated wild-type expression

Motor neuron that innervates the dorsal longitudinal indirect flight muscle 2 (45e) (Ikeda and Koenig, 1988). Its soma is found ipsilateral to its innervated muscle, ventrally at the border between the pro- and meso-thoracic neuromeres, clustered with the somas of DLMN1, 3 and 4 (Ikeda and Koenig, 1988). Its large soma is in a relatively dorsal posterior position within the cluster (Ikeda and Koenig, 1988). A branch travels towards the dorsal midline of the mesothoracic neuromere and has dendritic arborization mainly ipsilaterally, with some also contralaterally (Ikeda and Koenig, 1988). Its axon exits the ventral nerve cord in the posterior dorsal mesothoracic nerve (Ikeda and Koenig, 1988).

Identifier: FBbt:00004076
Synonyms: DLMN2; flight muscle motor neuron DLM2; indirect flight flight muscle 45e motor neuron; indirect flight flight muscle DLM2 motor neuron; indirect flight muscle motor neuron DLMNe; indirect flight muscle motor neuron MN2
Parent terms: is a DLM motor neuron

Genes expressed here (2):
- Toll-6 (Toll-6): (adult stage, in situ reporter) PMID:20503421
- futsch (futsch): (adult stage, in situ reporter) PMID:20503421
